Gene set: positive regulation of interleukin-17 production
Species: Homo sapiens
Database: Harmonizome dataset GO Biological Process Annotations
Description: Any process that activates or increases the frequency, rate, or extent of production of any member of the interleukin-17 family of cytokines. (Gene Ontology, GO_0032740)
Link: http://amigo.geneontology.org/amigo/term/GO:0032740
Set type: biological process
Association: gene-biological process associations from curated gene annotations
Measurement: association by literature curation

Genes (11):
IL15, NOD2, IL2, IL18, IL23A, TGFB1, IL23R, IL12B, IL21, PRKCQ, MYD88
